Organism: Homo sapiens
Source: Enrichr library Rummagene transcription factors
Set type: gene sets mined from supplementary tables of open-access papers
Resource: https://rummagene.com/

Genes (139):
ACOX2, ADAM8, AFAP1, ALDH3A1, ALOX5, AMBP, ANGPTL4, ARAP1, ARHGEF10L, ATP6V0D2, ATP6V1B2, ATP6V1C1, B3GALNT1, B4GALNT1, B4GALT6, BARD1, BCORL1, BTBD8, C3AR1, CBR3, CCDC169, CD14, CDYL2, CEACAM19, CHD5,
CHST11, CLEC4A, CLEC4D, CNKSR3, COL15A1, COL4A2, CRELD2, CSGALNACT1, CTSC, CXCL5, CXCL6, CYB561, D2HGDH, DAGLB, DUOX1, ENPP3, EPHX4, FARS2, FHAD1, FHIP2B, FNBP1L, GABRB3, GADD45G, GAS7, GBE1,
GHRL, HBS1L, HDHD3, HK1, HM13, HTR7, ICAM1, ICAM5, IL10RB, IL12A, IL18RAP, IMPDH1, JARID2, KCNMA1, KIRREL3, LRP6, LSMEM1, MEGF9, METTL21A, MKNK1, MKS1, MOK, MR1, MRAS, MRC2,
MYO7B, MYSM1, NID1, NRXN2, OR10P1, PCDH12, PCYT1A, PICALM, PILRB, PLCD3, POR, PRKCI, PRSS23, PTGDR, PTGER2, PTGR2, PTK2B, RAB11B, RALGAPA2, REPIN1, RFX2, RHBDF2, RPL31, SCG2, SGTB,
SLC2A14, SLC2A3, SLC35A4, SLC38A1, SLC51A, SLCO4A1, SPACDR, SPAG1, SPHK1, SPNS2, SPRY4, SRC, ST7, SYCE3, TBC1D4, TEKT2, TGM2, TLE3, TMEM51, TMEM65, TPCN1, TREM2, TREML1, TREML2, TRIM66,
TRPM2, TSPAN33, TTC3, TXNRD1, UCMA, UNC119, UNC5A, USP28, USP45, UST, VHL, VILL, VMP1, ZNF710

Gene list: PMC8020666-pnas.2015855118.sd09.xlsx-LPS 4 Macaque DRSG higherRes-Ensemble Gene Id IRF6
Study: PMC8020666
